# abnormal PP cell differentiation

Organism: Mus musculus
Source: Mouse Genome Informatics, Mammalian Phenotype annotations of single-gene genotypes

atypical production of or inability to produce the polygonal pancreatic polypeptide producing cells in the islets of Langerhans in the pancreas, and/or accumulation of PP cell precursors

Genes whose perturbation gives this phenotype (1):
- Tle3 (transducin-like enhancer of split 3): Tle3<tm1Jcc>/Tle3<tm1Jcc> PMID:22434868

Identifier: MP:0009188
Synonyms: abnormal F cell differentiation; abnormal pancreatic polypeptide cell differentiation; abnormal pancreatic polypeptide-secreting cell differentiation
Parent terms: is a abnormal cell differentiation; is a abnormal PP cell morphology; is a abnormal endocrine pancreas development
